Gene set: PMC10245950__F13
Species: Homo sapiens
Database: Harmonizome dataset PFOCR Pathway Figure Associations 2024
Description: Effect of oxaliplatin on NAD+ and NADP+ synthesis and salvage pathways (Pathway Figure Optical Character Recognition, )
Study: PMC10245950
Link: https://pfocr.wikipathways.org/figures/PMC10245950__F13.html
Set type: pathway
Association: protein-pathway associations extracted from figures in published literature
Measurement: association by literature curation

Genes (20):
- SIRT4 (sirtuin 4)
- SIRT1 (sirtuin 1)
- SIRT2 (sirtuin 2)
- ENPP6 (ectonucleotide pyrophosphatase/phosphodiesterase 6)
- NNT (nicotinamide nucleotide transhydrogenase)
- BST1 (bone marrow stromal cell antigen 1)
- ENPP3 (ectonucleotide pyrophosphatase/phosphodiesterase 3)
- NAMPT (nicotinamide phosphoribosyltransferase)
- NADK (NAD kinase)
- ENPP5 (ectonucleotide pyrophosphatase/phosphodiesterase family member 5)
- SLC25A51 (solute carrier family 25 member 51)
- SIRT3 (sirtuin 3)
- ENPP4 (ectonucleotide pyrophosphatase/phosphodiesterase 4)
- ENPP1 (ectonucleotide pyrophosphatase/phosphodiesterase 1)
- ENPP2 (ectonucleotide pyrophosphatase/phosphodiesterase 2)
- PNP (purine nucleoside phosphorylase)
- NUDT12 (nudix hydrolase 12)
- CD38 (CD38 molecule)
- NMNAT3 (nicotinamide nucleotide adenylyltransferase 3)
- NMNAT1 (nicotinamide nucleotide adenylyltransferase 1)
